# Bjornstad syndrome

Organism: Homo sapiens
Source: GenCC gene-disease validity submissions

Genes (1):
- BCS1L (BCS1 ubiquinol-cytochrome c reductase complex chaperone): moderate (autosomal recessive, Ambry Genetics); definitive (autosomal recessive, ClinGen) PMID:17314340 PMID:24172246; strong (autosomal recessive, Labcorp Genetics (formerly Invitae)) PMID:17314340 PMID:24236502; supportive (autosomal recessive, Orphanet) PMID:17314340 PMID:24172246; 2 more

Identifier: MONDO:0009872
